# blonanserin

Organism: Homo sapiens
Source: DrugCentral

Targets (4):
- ADRA1A (adrenoceptor alpha 1A): pKi 7.25; gpcr
- DRD2 (dopamine receptor D2): antagonist; mechanism of action; pKi 9.854; gpcr
- HTR2A (5-hydroxytryptamine receptor 2A): antagonist; mechanism of action; pKi 9.092; gpcr
- SIGMAR1 (sigma receptor chaperone 1): pKi 6.54; membrane receptor
